ULBP2
Homo sapiens, miEAA, miRTarBase mature

microRNAs (27):
hsa-miR-1257, hsa-miR-153-3p, hsa-miR-182-5p, hsa-miR-219b-5p, hsa-miR-2682-5p, hsa-miR-29a-3p, hsa-miR-29b-3p, hsa-miR-29c-3p, hsa-miR-34a-5p, hsa-miR-34b-5p, hsa-miR-34c-5p, hsa-miR-3714, hsa-miR-3922-5p, hsa-miR-433-3p, hsa-miR-448, hsa-miR-449a, hsa-miR-449b-5p, hsa-miR-449c-5p, hsa-miR-4517, hsa-miR-556-5p, hsa-miR-5583-3p, hsa-miR-5682, hsa-miR-5692b, hsa-miR-5692c, hsa-miR-610,
hsa-miR-6871-3p, hsa-miR-6884-3p
